Organism: Mus musculus
Source: Enrichr library MGI Mammalian Phenotype 2017
Set type: genes associated with a phenotype

Genes (15):
- Apaf1 (apoptotic peptidase activating factor 1)
- Brca1 (breast cancer 1, early onset)
- Brd2 (bromodomain containing 2)
- Casp9 (caspase 9)
- Coq7 (demethyl-Q 7)
- Folr1 (folate receptor alpha)
- HLA-DOA
- Llgl1 (LLGL1 scribble cell polarity complex component)
- Mib1 (MIB E3 ubiquitin protein ligase 1)
- Mgat1 (mannoside acetylglucosaminyltransferase 1)
- Mycn (Mycn proto-oncogene, bHLH transcription factor)
- Phgdh (3-phosphoglycerate dehydrogenase)
- Smarcc1 (SWI/SNF related BAF chromatin remodeling complex subunit C1)
- Vcl (vinculin)
- Zic3 (zinc finger protein of the cerebellum 3)

Gene list: MP:0000786 abnormal embryonic neuroepithelial layer differentiation
